Organism: Rattus norvegicus
Source: Rat Genome Database disease ontology annotations
Evidence codes: ISO sequence orthology

Genes annotated directly (2):
- Ern1 (endoplasmic reticulum to nucleus signaling 1): disease progression, ISO PMID:31187548
- Mir155 (microRNA 155): treatment, ISO PMID:28347920

Further genes annotated to more specific terms (114):
- Aqp1 (aquaporin 1)
- Arid1a (AT-rich interaction domain 1A)
- Arid2 (AT-rich interaction domain 2)
- Arid4b (AT-rich interaction domain 4B)
- Arid5b (AT-rich interaction domain 5B)
- Aspm (assembly factor for spindle microtubules)
- Atm (ATM serine/threonine kinase)
- Atr (ATR checkpoint kinase)
- Atrx (ATRX, chromatin remodeler)
- Bap1 (BRCA1 associated deubiquitinase 1)
- Bcl11a (BCL11 transcription factor A)
- Bcor (BCL6 co-repressor)
- Bcorl1 (BCL6 co-repressor-like 1)
- Brca1 (BRCA1, DNA repair associated)
- Brd1 (bromodomain containing 1)
- Ccnd1 (cyclin D1)
- Cdh1 (cadherin 1)
- Cmtr2 (cap methyltransferase 2)
- Cntn6 (contactin 6)
- Crebbp (CREB binding lysine acetyltransferase)
- Dapk1 (death associated protein kinase 1)
- Dtl (denticleless E3 ubiquitin protein ligase adapter)
- Dtx4 (deltex E3 ubiquitin ligase 4)
- Efhd1 (EF-hand domain family, member D1)
- En1 (engrailed homeobox 1)
- Ep300 (EP300 lysine acetyltransferase)
- Erbin (erbb2 interacting protein)
- Espl1 (extra spindle pole bodies like 1, separase)
- Fanca (FA complementation group A)
- Fancm (FA complementation group M)
- Fat1 (FAT atypical cadherin 1)
- Fbxw7 (F-box and WD repeat domain containing 7)
- Fgf16 (fibroblast growth factor 16)
- Fgfr2 (fibroblast growth factor receptor 2)
- Fgfr3 (fibroblast growth factor receptor 3)
- Fgfr4 (fibroblast growth factor receptor 4)
- Foxo3 (forkhead box O3)
- Foxp2 (forkhead box P2)
- Gas2 (growth arrest-specific 2)
- Gas6 (growth arrest specific 6)
- Gins2 (GINS complex subunit 2)
- Gucy1a1 (guanylate cyclase 1 soluble subunit alpha 1)
- H1f4 (H1.4 linker histone, cluster member)
- Hnf1a (HNF1 homeobox A)
- Homer3 (homer scaffold protein 3)
- Hras (HRas proto-oncogene, GTPase)
- Idh1 (isocitrate dehydrogenase (NADP(+)) 1)
- Igfbp2 (insulin-like growth factor binding protein 2)
- Il17rd (interleukin 17 receptor D)
- Insrr (insulin receptor-related receptor)
- Irx4 (iroquois homeobox 4)
- Isyna1 (inositol-3-phosphate synthase 1)
- Itgb4 (integrin subunit beta 4)
- Jag1 (jagged canonical Notch ligand 1)
- Jak3 (Janus kinase 3)
- Jmjd1c (jumonji domain containing 1C)
- Kansl1 (KAT8 regulatory NSL complex subunit 1)
- Kat6a (lysine acetyltransferase 6A)
- Kdm6a (lysine demethylase 6A)
- Kdm6b (lysine demethylase 6B)
- Kmt2c (lysine methyltransferase 2C)
- Krt15 (keratin 15)
- Krt5 (keratin 5)
- Magi1 (membrane associated guanylate kinase, WW and PDZ domain containing 1)
- Magi2 (membrane associated guanylate kinase, WW and PDZ domain containing 2)
- Maml3 (mastermind-like transcriptional coactivator 3)
- Map2k2 (mitogen activated protein kinase kinase 2)
- Marcks (myristoylated alanine rich protein kinase C substrate)
- Mark2 (microtubule affinity regulating kinase 2)
- Mecom (MDS1 and EVI1 complex locus)
- Mga (MAX dimerization protein MGA)
- Mier2 (MIER family member 2)
- Mlc1 (modulator of VRAC current 1)
- Morf4l1 (mortality factor 4 like 1)
- Mtus1 (microtubule associated scaffold protein 1)
- Myb (MYB proto-oncogene, transcription factor)
- Mybl1 (MYB proto-oncogene like 1)
- Mycbp (Myc binding protein)
- Mycn (MYCN proto-oncogene, bHLH transcription factor)
- Neto2 (neuropilin and tolloid like 2)
- Nfib (nuclear factor I/B)
- Notch1 (notch receptor 1)
- Nsd1 (nuclear receptor binding SET domain protein 1)
- Ntrk3 (neurotrophic receptor tyrosine kinase 3)
- Pcsk1n (proprotein convertase subtilisin/kexin type 1 inhibitor)
- Pdzk1 (PDZ domain containing 1)
- Pik3ca (phosphatidylinositol-4,5-bisphosphate 3-kinase, catalytic subunit alpha)
- Prkdc (protein kinase, DNA-activated, catalytic subunit)
- Pten (phosphatase and tensin homolog)
- Pygb (glycogen phosphorylase B)
- Rbfox2 (RNA binding fox-1 homolog 2)
- Serpinf1 (serpin family F member 1)
- Setd2 (SET domain containing 2, histone lysine methyltransferase)
- Slc24a3 (solute carrier family 24 member 3)
- Slc3a2 (solute carrier family 3 member 2)
- Slc7a5 (solute carrier family 7 member 5)
- Smarca2 (SWI/SNF related BAF chromatin remodeling complex subunit ATPase 2)
- Smarcb1 (SWI/SNF related BAF chromatin remodeling complex subunit B1)
- Smarce1 (SWI/SNF related BAF chromatin remodeling complex subunit E1)
- Smc1a (structural maintenance of chromosomes 1A)
- Son (SON DNA and RNA binding protein)
- Sox11 (SRY-box transcription factor 11)
- Sox4 (SRY-box transcription factor 4)
- Srcap (Snf2-related CREBBP activator protein)
- St3gal4 (ST3 beta-galactoside alpha-2,3-sialyltransferase 4)
- Stat3 (signal transducer and activator of transcription 3)
- Tlk1 (tousled-like kinase 1)
- Top2a (DNA topoisomerase II alpha)
- Tp53 (tumor protein p53)
- Uchl1 (ubiquitin C-terminal hydrolase L1)
- Uhrf1 (ubiquitin-like with PHD and ring finger domains 1)
- Vcan (versican)
- Wnt5b (Wnt family member 5B)
- Xrn2 (5'-3' exoribonuclease 2)

Disease: oropharynx cancer
A pharynx cancer that is located in the oropharynx.
Identifier: DOID:8557
Synonyms: cancer of oropharnyx; cancer of the oropharynx; malignant neoplasm of oropharynx; malignant oropharyngeal tumor; malignant tumor of oropharynx; malignant tumour of mesopharynx
Parent terms: is a pharynx cancer; is a Oropharyngeal Neoplasms
Child terms with annotated genes: oropharyngeal squamous cell carcinoma (1); tonsil cancer (114)
